RNA accumulation: decreased (4-oxopentanoic acid)
Saccharomyces cerevisiae S288C, Saccharomyces Genome Database phenotype annotations

Parent terms: is a RNA accumulation: decreased

Genes whose perturbation gives this phenotype (1):
- HMX1 (Hmx1p): null, classical genetics, 1.28-fold downregulation of the ADY2 mRNA encoding a carboxylic acid transporter in cells treated wi PMID:38989024; null, classical genetics, 1.35-fold downregulation of the ATO3 mRNA encoding an ammonium transporter in cells treated with lev PMID:38989024; null, classical genetics, 1.59-fold downregulation of the FAT3 mRNA encoding a protein involved in fatty acid uptake in cells  PMID:38989024; 4 more
